Organism: Homo sapiens
Source: DisGeNET, curated associations
Class: Neoplastic Process

Associated genes (15):
- POU5F1 (POU class 5 homeobox 1): score 0.31; CTD; 1 papers
- BUB1B (BUB1 mitotic checkpoint serine/threonine kinase B): score 0.30; CTD; 1 papers
- CD9 (CD9 molecule): score 0.30; CTD; 1 papers
- DMRT1 (doublesex and mab-3 related transcription factor 1): score 0.30; CTD; 1 papers
- PHC1 (polyhomeotic homolog 1): score 0.30; CTD; 1 papers
- ERCC1 (ERCC excision repair 1, endonuclease non-catalytic subunit): score 0.30; CTD; 1 papers
- ERCC4 (ERCC excision repair 4, endonuclease catalytic subunit): score 0.30; CTD; 1 papers
- KITLG (KIT ligand): score 0.30; CTD; 2 papers
- SCNN1A (sodium channel epithelial 1 subunit alpha): score 0.30; CTD; 1 papers
- SLC2A3 (solute carrier family 2 member 3): score 0.30; CTD; 1 papers
- TRIP13 (thyroid hormone receptor interactor 13): score 0.30; CTD; 1 papers
- GDF3 (growth differentiation factor 3): score 0.30; CTD; 1 papers
- ATF7IP (activating transcription factor 7 interacting protein): score 0.30; CTD; 1 papers
- NANOG (Nanog homeobox): score 0.30; CTD; 1 papers
- DPPA3 (developmental pluripotency associated 3): score 0.30; CTD; 1 papers

Disease: Neoplasms, Germ Cell and Embryonal
UMLS: C0027658
